Pathway: Interaction between PHLDA1 and AURKA
Species: Rattus norvegicus
Database: Reactome, Enrichment Map gene sets
Identifier: R-RNO-8854521.1
Note: members projected from human orthologs

Genes (2):
Aurka Phlda1
